Organism: Mus musculus
Source: MSigDB 2026.2.Mm, Mammalian Phenotype Ontology

Members (571):
Dsg1c, Clec2h, Med1, Tbc1d31, Parp1, Cldn12, Vim, Ncoa1, Pax8, Ikzf3, Cxcr3, Camsap3, Actg2, Gjb6, Srprb, Gcgr, Cebpa, Gad2, Pten, Spatc1l, Nfe2l2, Nr1i3, Efna4, Umod, Ccdc6,
Ace, Tgfb1, Fut4, Fst, Got1l1, Selenbp1, Cit, Snca, Bcat2, Klhdc2, Ppil1, Pah, Id2, Naxd, Cys1, Slc38a10, Acbd5, Nos2, Plekhh1, Serpinb2, Adam33, Unc13c, Ptchd1, Zfp692, Csmd1,
Slc16a10, Zscan10, Rgs2, Agt, Zmynd11, Pianp, Syk, Chchd10, Bach2, Hmgn1, Slc22a4, Mr1, Tbc1d22a, Acad8, Nol9, Glis2, Mthfd1, Myoz1, Cspp1, Pttg1, Gnao1, Sqstm1, Ppm1k, Il10, Rab4a,
Cbx6, Pias1, Gpr22, Morc4, Sctr, Wdr83, Pou3f3, Adcy6, Cltrn, Slc6a13, Slc52a3, Capza2, Igsf1, Aprt, Adora3, Cxcr4, Dnai3, Slc38a4, Ap1g1, Agrp, Vegfa, Tox4, 1500009L16Rik, Ap2a1, Mc4r,
Slc14a1, Pdpr, Akr1a1, Slc25a13, Srsf4, Pdgfc, Ahcyl1, Tnfrsf1b, Prss53, Egfr, Ncor1, Pdxp, Bmp10, Slc45a4, Mpv17, Aldh5a1, Rora, Acadl, Upk2, Aldh7a1, Fbln7, Akt1, Stub1, Magi2, Lpar1,
Dctn1, Skida1, Socs2, Acss2, Atg7, Hnf1a, Nags, Mtarc1, Aldh4a1, Gpcpd1, Slc25a4, Stk24, Mrpl39, Grn, Cdk18, Inhbb, Klrc3, Tmem127, Cand2, Acadvl, Ift43, Hpd, Qtrt1, Mocos, Col1a1,
Slc7a9, Runx2, Kcnj10, Gpd1, Hal, BC004004, Prlr, Akr1b1, Arg1, B4galt1, Mras, Acadm, Gpr4, Nt5dc2, Mtpap, C1galt1, Edn2, Alkbh6, Bcl2, Mmut, Smagp, Trank1, Col4a3, Klf15, Ndufs1,
Usp38, 2610318N02Rik, Stk3, Ucp1, Camkmt, Slc38a3, Dgkh, Psip1, Myof, Lama5, Slc3a1, Kcnj6, Cpa1, Cldn2, Slc30a10, Fam185a, Gorasp1, Eif2ak4, Dio1, Arhgdia, Echs1, Sdc1, Myo10, Oat, Ttr,
Atg3, Dnase1, Cstb, Bpgm, Pcbd1, Clcn5, Bdkrb2, Gls2, Mettl16, Dnpep, Tdo2, Spp1, Rasal3, Tmem218, Hsd17b11, Smad3, Nudcd3, Hsd11b2, Casq1, Ehmt1, Kctd1, Pycr2, Pou1f1, Gpd2, Aga,
Slc46a1, Cd44, Ccni, Cav1, Fbxw8, Kctd15, Sucla2, Hpn, Jarid2, Lrrc23, Dao, Hcfc1, Lrmda, Mmachc, Large1, Abcc6, Mapk13, Aldh1l2, Zfp61, Ucn3, Slc22a8, Micos13, St6galnac2, Mocs2, Il6ra,
Phex, Mrps18c, Nadk2, Gamt, Gch1, Prodh, Mybpc3, Slc38a8, Hadha, Pik3cb, Pdk4, Htt, Tulp3, Adamts2, Bsnd, Decr2, Prodh2, Lonrf2, Mocs1, Slc5a2, Zfp503, Xdh, Dph6, Pdyn, Mtr,
Cth, Gckr, Tpst2, Slc13a3, Lmnb2, Rrm2b, Smpd3, Gm5127, Atp8b1, Nphs2, Wscd2, Cd320, Adck2, Pomc, Folh1, Vipr2, Slc43a2, Pank1, Pawr, Ttc39b, Slc7a7, Slc25a32, Ddah1, Srr, Slc25a12,
Ulk3, Psg25, Spata3, Fsbp, Gcnt2, Hpcal1, Gdap2, Lmna, Slc28a1, Aqp3, Slc23a1, Sprr1b, Tex2, Irx1, Nucks1, Blvrb, Zfp13, Mthfr, Zfp551, Clcnkb, Rtn3, Hddc2, AI467606, Lce1m, Stk26,
Cox14, Magix, Rraga, Abcg5, Slc22a5, Mep1a, Zfp612, Ass1, Aqp1, Ggt1, Tshr, Rnf10, Zfp367, Eomes, Irf6, Kng2, Lepr, Eif2ak2, Slc6a18, Ppp3ca, Slc7a10, Pik3r2, Fyttd1, Igsf9, Lsm8,
Chdh, Arl15, Dnajc12, Wnt1, L2hgdh, Thra, Spryd3, Abcg8, Plpp3, Atp5f1b, Ghr, Ism1, Thrb, Trp53i11, Frk, Zfp558, Dhx33, Dusp3, Otc, Abce1, Mafb, Dclk3, Mtrr, Wdsub1, Folr1,
Acads, Bckdhb, Dgke, Slco1c1, Tmeff2, Ctsl, Phykpl, Mrps35, Ar, Acy3, Gpt2, Mlxip, Rev3l, Unc93b1, Ubp1, Slc7a11, Bcs1l, Ddx42, Gclm, Slc26a7, Nphp1, Gm12610, Cxxc4, Apoe, Il1r1,
Rspo1, Taco1, Slc6a19, Lgr4, Arg2, Atp8a2, Gatm, Sgms1, Map3k12, Aldh1l1, Ddo, Tpgs2, Whamm, Efr3b, Orc6, Cxcr2, Cybb, Vgf, Gnmt, Ptprt, Nox4, Aspa, Pck1, Ptgis, Lamp2,
Kiss1r, Mlec, Shmt1, Usp1, Aass, Hnf4a, Pkd1, Col18a1, Pnpla7, Stard9, Cacna1a, Arl5c, Mstn, Col4a5, Mep1b, Zfand3, Cbs, Dbn1, Ndufa1, Ctns, Lgmn, Slc16a2, Slc25a45, Maf1, Slc34a2,
Gtpbp10, Sirt1, Ndrg4, Fah, Lrba, Ncf2, Jak1, Scube3, Cbx1, Frey1, Gad1, Mat1a, Atg5, Exph5, Slc47a1, Trap1, Gfus, Gba2, Fgd3, Dio3, Crym, Duoxa2, Mab21l2, Tbr1, F10,
Hip1, Tead3, Trhr, Slc6a6, Cog2, Tfap2b, Adora1, Mrps22, Ercc2, Mchr1, Slc2a9, Trh, Wdr89, Slc4a5, Rragc, Agxt2, Cpe, Gt(ROSA)26Sor, Atp1a2, Bckdk, Gldc, Hras, Myh1, Pik3c2a, Dbt,
Ccr2, Qdpr, Pgam5, Kdm4b, Agtr1a, Zfp354a, Lhx3, Hpse, Pemt, Itga1, Hoxa2, Duox2, Trub1, Arid1b, Ren1, Adcy3, Nek8, Cpd, Pts, Angel1, Cdo1, Rsad2, Mitf, Nedd4, Zfp451,
Fads6, Dglucy, Arrdc3, Spred3, Reep1, Gpc4, Slc5a5, Cd2ap, Scand1, Eppin, Asl, Rgn, 4931414P19Rik, Spr, Try10, Cd55b, Sh2d5, Uox, Itprid2, Dio2, D7Ertd443e, Col4a4, Cyp17a1, Prmt1, Pkd2l2,
Apbb1ip, Tg, Upk3a, Fgl2, Aqp11, Rab4b, Adss2, Dlgap4, Arfip2, Ndufs4, Gcnt4, Serpina3k, Slc12a1, Cacna1f, Abcb4, Ptgs2, Ldlr, Gpr176, Gtf2e2, Ints10, Cmtr2

Set: MP_ABNORMAL_AMINO_ACID_LEVEL
any anomaly in the amount of a carboxylic acid containing one or more amino groups (-NH2) and a carboxyl (-COOH) group
Exact source: MP:0005332
